# H3K36me3 testis mm9

Organism: Mus musculus
Source: Enrichr library ENCODE Histone Modifications 2015
Set type: genes marked by a histone modification in a cell type, from ChIP-seq
Resource: http://genome.ucsc.edu/ENCODE/downloads.html

Genes (2000):
Dqx1, Pou5f2, Lztfl1, Amt, Prm1, Gm6793, Bak1, Tyw1, Mir3082, Samd4b, Rrh, 4933406J10Rik, Slc39a10, Dnd1, Vcp, Snora5c, Itga10, Ints10, Capza1, Fdft1, Rpl41, Tmem219, Clec2m, Zfp664, Ppp1r2,
Cntf, Amd2, Cdca3, Rnf40, Dnajc11, Thoc7, Atxn3, Ppifos, Rsph1, Dcph1, Arc, Gm12238, Gm16845, 4933406I18Rik, Atf7ip, Gm5142, Srsf11, CYPT10, Pik3ca, Hsbp1, Capn15, 4930557J02Rik, Slc4a8, Magi2, Prm3,
Gm3086, Ttll11, Lmbr1l, 1700066O22Rik, Qrich2, E330033B04Rik, Pom121, Zfyve9, U2surp, Mir681, Rps18, Snord95, Dis3, Gpatch2, Bnip1, Prkag2os1, Tasor, Fhl4, Stx5a, Cfap70, Nsmce1, Snord7, Crat, Amh, PIH1D3,
Cggbp1, Ptpn1, Pbld1, Mir331, Gm20199, Gpn3, Mir684-1, Cfap97, Ttll8, Acsl6, Piwil1, Cpne9, Cdca8, Carm1, Sox30, Mir15b, Mael, Zfpl1, Usp47, Snord52, Ms4a20, 4930511M06Rik, Cibar1, Fam13b, Ribc2,
Ensa, Pnma8a, Grk3, Fancd2os, Hnrnpul2, Mir302a, Emc1, 5730480H06Rik, Whr1, Tbc1d22bos, Snx1, Arih2, Exoc8, Rsbn1, Snhg9, Mir93, Lgals1, Snord110, Mcm7, Pebp4, Cep55, Aqp9, Gpank1, C2cd4b, Fbxo30,
Ube2b, Styx, Crybg3, Srsf3, Or55b3, Zfand4, Slc34a2, Gle1, Gp1bb, ORF61, Stk33, Gm20300, Snora34, Nup50l, Mga, Gpr160, Amd1, Rbbp6, Lin7c, Ndufaf3, Zbtb48, Pcf11, Polh, Creb1, Cd55,
Zzef1, Mms19, Rad51ap1, 1700058G18RIK, Tmed8, Ddx5, Lat, Zbtb44, Mir16-2, Prrc2a, Fabp2, Snord1c, Cep95, Wbp2, 1700034J05Rik, Ddx31, Or5h17, Hspb6, Gm7854, Mir1896, Omg, Tdrd1, Ptpn20, Fam216a, Ccdc89,
Cenpv, Zbtb22, Xpo5, Mrpl10, Dync2h1, Ddx4, Plaat5, Spata33, Pabpc1, Gm6225, Ankrd48, Azin1, Gid8, Coa8, Ewsr1, Mok, 4931419H13Rik, Anks3, Gmppb, Pbp2, Wdfy4, Gm19557, Cnot4, Snora62, Mir141,
Irf3, Cntd1, 1700019A02Rik, Ift46, Ran, Ddx20, Dbil5, Agbl3, Prss40, Snord37, Parp12, Ppfia1, Strbp, Abl1, Gm5643, Ccdc13, Thrap3, Mlc1, Bbof1, Rpl4, Mir350, Mospd4, 1700069L16Rik, Mir17hg, Agrp,
1700012B09Rik, Slc12a6, Csnk1d, Ubxn4, 2810454H06Rik, Purb, Adam1a, Gpr19, Mknk2, Tmem45b, Rnf43, Mir25, Mtch2, Mif4gd, Stk16, Ttll6, Brf1, Alyreffm1, Polr1h, Gm16973, Snord100, BC030307, Mphosph8, C4bp-ps1, Tpi1,
BC024978, Ckap2l, Dnah1, Cul4a, Nop10, Ckap4, Rpl8, Dbf4, Pgbd1, 4932702P03Rik, Creld2, Bcl2l12, Snora19, Mir1955, Nup50, Tmem223, Supt20, 1700019G24Rik, Pak2, Psmc1, Phf7, 4930545H06Rik, Tacc1, Rpl35a, Zfp318,
Ube2s, Lrrc40, Dgat1, Mir410, Spata1, Zwilch, Poldip3, Pcmtd2, Tmem150a, Glyctk, Snora20, Mir872, Cep57, Snora2b, Kif27, Gdap10, Bspry, Mdm2, Zfp207, Ino80e, Fam227a, Gm5801, Nxt1, Smim22, 4930503L19Rik,
Rpl14, Mettl25b, H2bc26, Speer4cos, Ip6k2, Gm10052, Cdc23, Spsb3, Bag6, Or2z2, 4921536K21Rik, Gm13363, Chst1, Eid3, Cct3, Kansl1, Selenok-ps1, Coq9, Ropn1l, Zfp800, Gpx2-ps1, Tex15, Eif3a, Pfkfb2, BC029722,
Gm16861, Exosc6, Fer, Mir3069, Git1, Cep85, Mir1960, Mir5128, Syngr4, Papolb, Mir760, Thoc2l, Mir1947, Mbtd1, Ccdc93, Pla2g6, B3galt4, Mir20a, Phf3, Particl, Mir705, Prmt7, Pex11a, Fam98c, Eif4g3,
Snora23, Pfdn6, Tnpo1, Mir468, Atf5, Fnbp4, 4931408D14Rik, Rpain, Ctsw, Mt2, Nxf1, Cfap161, Mrpl22, Mir135a-1, Snora64, Med4, Topaz1, Atg4c, Cpap, Sertad4b, Nop58, Cyb5d2, Txnip, Nolc1, Izumo4,
Atp6v0b, Abcf2, Spmap1, Ranbp9, Tgif1, Adhfe1, Gtf2e2, Crk, Golga4, Eif3k, Mm2pr, Ak8, Dema1, Snrnp35, Ivns1abp, 2410006H16Rik, Slc7a5, Chmp1a, Mroh2b, Tmem97, Slc43a2, Airim, Kpna4, Katnal2, Srsf6,
Ankrd42, Hspa5, Nphp1, Gtf3c4, Wdr62, Prdx2, Tmem86b, Cpsf7, Dyrk1b, Arl6ip6, Isca2, Apba3, Rfx2, Lsm1, Zfp560, Mir7-1, Mir30c-1, 1700030J22Rik, Ciao1, Ift56, Snora7a, Sipa1, Nanos3, Mir15a, Akt3,
Chtop, Klhl7, Gmfb, 4933409G03Rik, Kif23, Ptges3l, Gatad2b, Cct6b, Efhc1, Tusc2, Mocs3, Nudt16l1, Amigo3, Rangrf, Gm5878, Tuba3b, Iqcg, 4930599N23Rik, Prr22, 4931440J10Rik, Gm15760, Tekt2, Med16, Zfp652, Ccna1,
Ube2d2b, Ash1l, Lrrc34, Pfn4, Lef1, Nup98, Rsrc2, Fam50b, Pde3b, Ccdc192, Dnah6, Mir147, A330035P11Rik, Stk11, Nup62, Lekr1, Ralgapa1, Bcap29, Kcnrg, Cks2, Tex30, Mir298, Arhgap11a, Mir3094, Ankrd69,
Cfap44, Mir1964, Gm10069, Pacrg, Mirlet7f-1, Hoatz, Tdrd7, 1700034P13Rik, Elof1, Ska1, Mir697, Mir467f, Ap2b1, Mlec, Snord53, Tmem81, Rnf225, Odad1, Rps13, Terf2, Rpl9, Dusp18, Efcab8, Fcer1g, Hnrnpll,
Pabpc6, Mir1894, Noxred1, Sh3gl1, C1qtnf12, Tcp11, 4930528D03Rik, Tsacc, Trp53tg5, 4930414N06Rik, Ccdc154, Rbmxl2, Gng14, Mir3474, Dpm1, Riok1, 4930478L05Rik, Eif4h, Cfap298, Gmps, Slc22a15, Ppp4r1, Cetn1, Rpl7a, Vpreb3,
Ccdc157, Mir3057, Rps2, Ccdc18, Ift74, Rbm4, Plxnb2, Tdrg1, Ankmy1, Ep400, Rimklb, Rsph6a, Ly6g5b, Eloa, Mplkip, Tra2a, Gmcl1, 1700110K17Rik, Tm9sf2, Efcab9, Gpr21, Il4i1, Pom121l12, Bltp2, Sun3,
Polr2a, Dpy19l2, Med10, Mir3097, Cort, 9330151L19Rik, Rlf, Tex22, 4930540M03Rik, Moap1, Cdc42ep3, Cchcr1, 9130221H12Rik, Macrod2, Slc6a21, Card6, Gm2762, 1700094J05Rik, Ift122, Cby1, Tardbp, Jmjd6, Mir29a, Gm15350, Sapcd1,
Scarna3b, Mapk8, Ccdc24, Ctu2, H2ac21, Diaph1, Mss51, Srgn, 4930547E14Rik, Myef2, Golga2, Dnajb4, Phospho2, Mir191, Knop1, Mir704, Cdca4, Hsp90b1, Bub3, Snord33, 2810408I11Rik, Rnf25, 4933412E24Rik, Abca16, Snord92,
Npm3, Cfap221, Katnip, Mir412, Pomt1, Csl, Mir719, Stpg4, Hmga2-ps1, Spef1l, Prr14, Ube2d3, Spata16, Atxn7l3b, 1700120K04Rik, Dmrtb1, Mir150, Siah1a, Mzt2, Drc2, Ckap5, Zfp287, Gigyf1, Shcbp1l, Slx4,
4933405L10Rik, Chml, Urm1, Map4, Dnajc27, Gmnn, Mtdh, Ptdss2, Ttbk2, Csnk1g1, Ackr4, Srek1, Kansl2, Spmip10, Ubxn6, 1700007F19Rik, Ppp2r2a, Dnttip1, Mir1306, Efcab5, Cep83, Gcsam, Chd8, Cpt1b, Ppip5k1,
1700129C05Rik, Sdf2, Trip12, Kdelr2, Sptssa, Hsf5, Unc119b, Haspin, Slco6b1, Mir449c, Ep300, Tmem41b, Atat1, Ccdc110, Tcam1, Mat2a, Sh2b3, Adam32, Bclaf1, Snord65, Garin1a, Zscan21, A930041C12Rik, Mir706, Bpnt2,
Pdia3, Mir181b-2, Gm15471, Dnaaf8, Glt1d1, Txndc9, Plcd4, Gng3, Otud7b, Ncor1, Abhd11os, Gpha2, Gpbp1l1, Asf1b, Zdhhc4, Prkn, 9430060I03Rik, Crnde, Ufd1, Diablo, Prm2, Mir5098, Ctdspl2, Ssmem1, Cenpp,
Dynll1, Snord8, Ccar2, Mir343, Snord111, Rnaseh2a, Catsperd, Lpcat2b, 4930539J05Rik, Mir1902, Crisp2, Gstm5, Mir33, Sh3gl3, Arpc1a, Fus, Fam229b, 1700028J19Rik, Senp8, Hnrnpa3, Siae, Ranbp10, Mir30a, 1700001L05Rik, Herpud1,
Zfp821, Ppp1r42, Arid3b, Arhgap29, Arhgap23, 4933439C10Rik, Skp1, C2cd3, Slc25a31, 4921525O09Rik, Fam178b, Sh3bgrl3, Gm10389, Gkap1, Snord45b, Msl2, Gemin4, Dlg1, LOC666331, Arih1, Brd8, Acyp1, Mir144, Rmi1, Cdk12,
Gm16523, Mgat4e, Arsa, Rpf2, Mageb3, Cdc42se1, Chd2, BC048644, Pidd1, Spmip2, Nsd2, Son, Ube2h, Wapl, Dr1, Cypt4, Slco6c1, Snx25, Ywhah, Katnal1, Hnrnpul1, D930015M05Rik, Zc3h10, Ide, Mir1930,
Ddi2, Erp27, Fbrs, Mir3971, Trip4, Pspc1, Slc25a40, Hnrnpa0, Ube2n, Slc2a4rg-ps, Slc7a6os, Snord49b, Lrrc61, Tfdp1, Zc3h7a, Snord67, Slamf7, Ak7, Wdr20rt, Snord38a, Ncoa5, 1700010B08Rik, Lcorl, Msh4, Ccl5,
Mad2l1bp, Tnni3, Dnai3, Sephs2, Snord2, Fkbp1a, Mir199a-1, Fam186a, Sub1, H2az1, Actl7a, Dnali1, Tmem127, Tbcc, Tm6sf2, Ddt, Frey1, Snora15, Stk36, Pnpla8, Snord85, Spint2, Reep4, Mir1966, Snora28,
Wfdc3, Cdca5, Mns1, Srsf10, Snora36b, Spa17, Tsnaxip1, Cfl2, 4930512B01Rik, Vegfb, Ptp4a1, Mindy1, Acot8, Heatr9, Spout1, Mir142, Snord15a, Wfikkn1, Fancg, Vars2, Mier1, Mir92b, Spag6, Fbxl22, 4933431G14Rik,
Nup88, Mmachc, Hdgfl1, Snora43, Ttc39d, Evi2b, Mcts2, Ero1b, Gbf1, 4933400L20Rik, Nme5, Nppa, Acrbp, Slc2a5, Tcp1, Fbxo43, Zkscan17, Zbtb32, 4933440M02Rik, 4931403G20Rik, Agtpbp1, Sp3os, Safb2, Zbtb11os1, Sf3b1,
Prpf40a, Slmap, Oxsm, Snord68, Nol8, Kctd9, Mir677, Cox8c, Nktr, Mir1982, Nudt4, Spata20, Mroh4, 1700010I14Rik, 1700009C05Rik, Sccpdh, Lhb, Mir693, Snord47, Ciapin1, Gpr151, Tra2b, Pias4, Mapk15, Rab5a,
Stk35os1, Setd1a, Mapkap1, Scarna9, Wdr31, Abcf3, Cdkl4, Snord70, Fam181a, Socs7, Rad18, Sdhaf2, Mir27b, Lrrc58, Mir34b, Edc4, Ldhal6b, Ptprcap, Srrt, Adig, Chmp2a, Ccdc83, Plekhm2, Ube2d2a, Elob,
Acr, Mir449b, Ccdc39, Zbtb18, Lrriq4, Zfp830, Golgb1, 1700020N18Rik, Spata31d1d, Zmiz2, Mir761, Sav1, Zscan2, Cage1, Psmc3, Ddias, Zfp541, Dph7, Krt10, Klhdc3, Mdc1, Pcif1, Zfp446, Snord87, Pdha2,
Arl6ip1, Eif4a2, Rbm5, 1700067G17Rik, Wdr82, Atosa, Tdrd6, Eno2, Pknox1, Mir1224, Ndufaf8, A930013F10Rik, Cep135, Kdm2a, Kdm3a, Usp37, Tox4, Ulk4, Fam221a, AK010878, D130017N08Rik, Zbtb11, Dynlrb2, Gm10638, Ubxn1, Trim39,
Mir302c, Eif5, Nek2, Cdkl3, Cbll1, Mir3572, Mir30c-2, Srp9, Ccdc116, Gpr137, Adam1b, Lyrm2, Cfap53, Uck2, Ccdc158, Gpt, St7l, Ngly1, Alkbh1, Toe1, Fsip1, Rif1, Insl6, Spata4, Snord91a, Mir1839,
Zfp263, Dnaaf9, Adam4, Tuba3a, Mxd1, Cad, Kif2c, Ddx11, 1700119H24Rik, Sycp2, 4930520O04Rik, Snhg17, Csnk2b, Pgk2, Mirlet7a-1, Prss59, Hydin, Gtse1, Tmed5, Prdx5, Lcmt1, Angptl1, Senp5, Tektl1, Mir1897,
Spag17, Trmt13, Eaf2, Trip11, Cfap69, Cdca2, Per1, Mir5046, Gdpd1, Gpx4, Ppp3cb, Alkbh4, Wdr20, Nup42, Ppp1r35, Frs3os, Star, Srsf4, Tex54, Znrf2, Ip6k1, Pmch, Il4i1b, Fam186b, Cdc20,
Spata31e2, Aurka, 1700108J01Rik, Tbl2, Sh3glb1, Ireb2, Pabpc2, Cfap43, Enthd1, Gm11517, Snord35b, 1700003L19Rik, Bag5, 0610009L18Rik, Ybx3, Fam219aos, Rtf1, Mvp, Mir5121, 4930590J08Rik, Eaf1, Arl4a, D4Ertd617e, Rnf166, 4933404O12Rik,
Ark2n, Gm14137, 4930455J16Rik, Calr3, Tubb4b, Selenos, Morn1, Spmip6, 1700020N01Rik, 1700030K09Rik, Snord90, Gm7904, Haus1, 1700042G15Rik, Galnt4, Tekt1, Snord23, Micos10, Cebpg, 4930579G18Rik, Nup210l, Slirp, Rab11fip3, Ccdc117, Ruvbl2,
Mir1a-2, Snora61, Zfp35, Snord22, Srsf2, 4930565N06Rik, Fyttd1, Slc25a38, Mir3074-1, Rdh5, Bap1, Rraga, Tmod4, Txlna, Elovl2, Flywch1, Gm16907, Phf11c, Mir30e, Tkfc, Slc9c1, Znrd2, Sart1, 1700102P08Rik, Fam227b,
Mettl23, Rpl28, Atg9a, Lct, Gm3219, Mir1843a, Mybl1, Tmem11, Ubtd1, Mir3072, Snord99, Eif2s2, Snora30, Caprin1, Rnf19b, Krtcap3, Tmem106a, Il18bp, Spz1, Pcm1, Zfp654, Ccdc121rt3, Ttc28, Rnf10, Arl2bp,
Mir107, 1700051A21Rik, Plod3, Bdp1, Slc44a4, Cul1, Mpp4, Mir133a-1, Tbp, Ccdc92, Mir3066, Snord82, Snord49a, Ypel1, Grina, Garre1, Toporsl, Vkorc1l1, Snord15b, Cpeb4, Ipo4, CK137956, Hnrnpu, Snord73b, Zc2hc1b,
Ric8b, 1700030M09Rik, Aif1, Gpr18, Qrich1, Mir194-1, Golga1, Mlx, Dnai4, 0610030E20Rik, Rmnd1, Rbm44, Poli, 1700030O20Rik, Mir302b, Acin1, Fzr1, Rab7, Mir30d, Ccnb2, Mir409, Mir367, Lime1, Dnaaf1, Lypd4,
4933427D14Rik, Dnase1, Ubb, Pnrc2, Sfpq, H2ac25, Prkar1a, Zbtb49, Gm19897, Gm10336, Capstert, Larp1b, Myo1a, Spmip1, Gnas, Adam3, Gm17019, Abcc12, 4933431E20Rik, Ppm1d, Ccdc142, Cdkl1, Hnrnpc, Slbp, Mapda,
Emsy, Cbx5, Mipol1, Mir24-1, Mir3068, Gm10536, Rrp1, Usp32, Abca14, Faah, Hnrnpab, Neat1, Nop14, Safb, Ldlrad1, Marchf10, Gm6548, Cspp1, Gykl1, Tnfaip8l2, Baz1a, R3hdm2, Adad1, BC005561, Dnajb2,
Tssk2, Bicral, Matr3, Tmem186, Psmd8, Suclg1, Tex261, A830082N09Rik, BC005537, Csde1, Fhad1, Terf1, Mif, Or55b4, Tbc1d10a, Dap3, Enkd1, Eri3, Pum2, Dxo, Pcp2, Prps1l1, Alkbh3os1, Cep20, Ythdc1,
Mterf4, Snora75, Mir425, Actl9, Snord16a, Ccdc34, Mirlet7d, Ubr7, 4930544G11Rik, Uchl4, Trex1, Ift172, Septin12, H3f3a, Mir451a, Zscan25, Rab42, Pgam2, Spata6, Hexa, Fam174c, Swi5, LOC106740, 4933401H06Rik, Rnf34,
Zfp668, Eif1a, Cfap74, 4930455C13Rik, Mcl1, Hspb9, Spata31g1, Nr1i2, Vdac2, Mir1968, 1700109H08Rik, Higd1b, AA543186, Cd320, Gk2, Hnrnpm, Tubgcp3, Rab25, Fbxw10, Ferd3l, Zscan18, Mthfs, Mrpl20, 1700086O06Rik, Mirlet7g,
Taf5l, Mir302d, Tmem107, Ddx19b, Ddx39a, Slc39a8, Ccdc42, Setx, Rps15a-ps6, Snord4a, Pias2, Arhgef33, Ankrd61, Slc45a4, Taf7, Prps1l3, Ttc36, Ccdc163, Mir3088, Scamp3, Ywhaq, B130006D01Rik, Ggn, Hnrnph1, Smim18,
Myo9a, Arid2, AI597468, Fcgr3, H1f9, Nubp2, Rtn4ip1, Gm6654, Aste1, Urb2, Glb1l, Wdr93, 3110021N24RIK, Srp72, Hnrnpa1, Rufy3, Gm19395, Acaca, Adam30, Mir23b, Hspa4l, Ddx50, Tube1, Snord83b, Cd68,
Stkld1, Acss2os, Rps28, Rfxap, Prok2, Rexo5, Ptges3, Mir664, Sbds, Cdc73, Slc2a3, Dnah7b, Lias, Nemp1, Ppp1r36, Gm20604, Mir18, 4921524J17Rik, Tmbim7, Myo15a, Asrgl1, Hectd2, Ppp1r26, Capn11, Odf4,
Dnajb14, Supt6, Rpl7, Gpr35, Ndufa7, Rcc1, Rnf113a2, Mir687, Lrrc36, Ppme1, Hsdl2, 4933440J02Rik, Spata17, Nudt18, Zfp41, Rpp21, Polr1has, Pram1, Srsf1, Tgoln2, Wdr48, 9230105E05Rik, Coxfa4l3, Marchf3, Kif14,
Rock1, Rrp36, Dhrs1, Tacc3, Jkampl, Art3, Snora68, Ccnl1, Nek10, Gm12359, Fam228a, Malat1, Vps13a, Gas5, Nasp, Dnajb3, Ccnq-ps2, Snora17, Mir702, Catsper2, Angptl7, Msmp, Ttc9c, Mir34c, Ggnbp2,
Adam18, Rbl1, Vps26a, Rab43, Nop9, Slc38a11, Letm2, Snhg3, Pdf, Cdc45, Pcbp3, Kctd7, Scarna13, Jpt1, Trafd1, Vcpip1, Hirip3, Iqcc, 4930413G21Rik, Scarna8, Tmem33, Prxl2c, 1700007J10Rik, H3f3b, Snord96a,
Rnf32, Ccnyl1, Cherp, Crkl, Cstf1, Ubr5, Pnkd, Ap1m1, Mir103-2, Pygo2, Mir3103, Nek11, Snord1b, Gpbar1, Gng5, Calm1, Calr, Rhbdd3, Prdx6b, 4931431C16Rik, Bbs12, Actl7b, Spata24, Pgp, Atp5mk,
Npc2, BC049730, Cfap65, Rlig1, Rpl10l, Setd2, Lrrc37, Fam107b, Mir1898, Dcdc2b, Pheta1, Ap4m1, Abca17, Rfxank, Uspl1, Pld6, Smurf1, Pdhb, Ntn5, Opa3, Siral2, Snora31, Pam16, Ghrl, Lrrc49,
Gzmm, Mir1b, Cep83os, Dnajb9, Mir17, Angel1, Rnf38, Gtf3c1, Pcbp1, Setd3, Mir92-1, Trim69, AU040972, Marveld2, Adcy10, Morf4l1, Dnase1l2, Secisbp2, Gm15421, Iho1, Casc3, Garnl3, Morn5, Cxcr6, Serf1,
Spsb2, Cand1, Cmtm2b, Naa15, Cavin4, Med26, Knl1, Bbs1, Rdh11, H4c2, Mir296, Ccdc186, Aoc2, Mir541, Npff, Sack1e, Snord43, Snord12, Pebp1, Coq10b, Bco2, Snora24, Dancr, Mea1, Snord19,
Ppia, Ppp1cc, BC051628, Rps4l, Pask, Mir3058, Adissp, AV039307, Fabp12, Qsox1, Ranbp3, Adnp, Zranb1, Cetn4, Oaz2, Aamp, Rbm46, Gm5901, 0610040B10Rik, Arfgap3, Hormad1, Snord71, Slc39a3, Mir128-1, Rps8,
Snord72, Lrrcc1, Zfp572, Atp5f1b, Mir5119, Zc3h6, Pudp, Ngrn, Fbxo36, Ppm1g, Fem1c, Spcs1, Cenpf, Drc5, Aspa, Gpat4, Gem, Kctd19, Cntrob, Phf1, Rbakdn, Fxr2, Ankar, Vmn1r90, Mir324,
Uggt2, Nscme3l, Liat1, Scarna10, Aldoa, Mir26a-2, Sf3a1, Pfkm, Slc25a39, Sord, Nr3c1, Gnpda1, Mir19a, Rgs22, Cfap95, Spmap2l, Laptm4a, Mir195a, Atr, Ttll13, Mir497, Gm10190, Oaz3, Gm21276, Kmt2b,
Cit, Snora33, Serpinc1, Rfx5, Coa3, Abhd17b, Ptpa, Kcnj13, Prune1, Sbno1, Fbxo3, Usp48, Tctn3, Txnrd1, Ccdc178, Dnah17, Clpx, Snord89, Golph3l, Lypd11, Pik3ip1, Col10a1, Ubap1l, Gm16982, Rbm8a,
Cracd, Hsp90aa1, 4933433G15Rik, Snord1a, Rnf139, Vps51, Adam5, Clgn, Gm14057, Brcc3dc, 4930444F02Rik, Snai1, Rnf138, Pex12, Sipa1l2, Tulp4, Mrpl18, Yod1, Prss21, Mir1933, Dhx58, Lenep, Rbm25, Ndufa12, Cfap263,
Zfp513, Cxcl11, A430005L14Rik, Ift70a2, Mief1, Acot7, Cnbp, Mir29b-1, Snord32a, Smpd5, Gm10516, Med22, Mfsd2a, Gm128, Mfsd11, Cfap141, Cog7, Wbp11, Dennd6b, Acvr2a, Nup188, Qrsl1, Mir1190, St3gal4, 1810062O18Rik,
Sptan1, Ldhc, Ube2w, Rinl, Brpf3, Omd, Cfap46, Cox8b, Gm6567, Saysd1, AI429214, Rbm26, 1700026D11Rik, Smc1b, 6430562O15Rik, Mir16-1, Mir369, 4930581F22Rik, Snord69, Rps20, BC048609, Sugct, Dolk, Usp54, Klhl11,
Mir449a, Cct4, Psma3, Mir1942, Snord34, Isg20l2, Fzd9, Man2a2, AK129341, Lyar, Mir181a-2, Atp5pb, Agbl5, Eri2, Eif4ebp3, Dek, Hnrnph3, Kif9, Tuba1b, Dnajb5, Lrwd1, Taf7l2, Nrp, Cdkn2aip, Mir877,
Cenpc1, Snora21, Tpp2, Rpl37, Srp14, Cpeb2, Snora44, Impdh2, Mir215, Spag5, Ppp4r4, Birc5, CYPT9, Jmjd7, Senp1, Cog6, Syce1, Nme8, Sdf2l1, Gje1, Stmn1-rs1, Pafah1b2, Ubn2, Fubp1, Cfap157,
Atf7ip2, Zkscan7, Mir3108, Pcyt2, Tbpl1, Cnot1, Slfnl1, Dbndd1, Mttp, Btg1, Luc7l2, Mir1967, Ssh2, Mbd4, Ilf3, Snord42a, Xrcc2, Slc13a5, Btbd9, Abhd17c, 4930465K10Rik, Ppp4r2, Adam2, Mir3473d, Srsf7,
Snord66, Mir3064, Ccdc14, Cdkn2c, Snord45c, Fam24a, Hsd3b7, Upf1, Immp2l, Tada1, Tmed7, Fxr1, Tesmin, Rab2b, Cfap119, D1Pas1, Hectd4, Sumo2, Lrrc23, Nrn1l, Bcl6b, Arf6, Pmm2, Rfx8, Rps15,
Grik5, Snhg5, Zbbx, Ccdc60, Rbm46os, Ino80, Gm11837, Ccnk, Brd8dc, Tekt4, Gnasas1, Tmem89, Fbp1, 1700046C09Rik, Usp5, Cox8a, Stk35, Mir106b, Tcerg1, Erlin1, Birc2, Pdzd9, Suco, Stard6, Dnajc18,
Rundc1, Meioc, Arhgap5, Myg1, Klhl41, Atp6v1g1, Snord55, Zc3h14, Hspbp1, Gramd1c, Mir3062, AU019823, Atp5if1, Nsmce3, Stk25, Ccnb1, Serf2, Pkd2l2, Stx18, Arf4, Spag9, Pdcd11, Cacng8, Nap1l4, Ppp1r10,
Smim24, Fam228b, 1700065D16Rik, Sox6, Erln, Dyrk4, Krcc1, Gm17066, Snord11, Galnt7, Potefam1, Prox2, Tomm22, Tex47, Pde1c, 3200001D21Rik, Fkbp4, Lmntd2, Lrrc46, Mir186, Snx13, Snord35a, Pef1, Tcea2, Tmem209,
Nelfe, Atf2, Mir30b, Gps2, Tial1, Cxcl10, Mrto4, Grk4, Urb1, Egfl8, Angptl8, Dusp15, Gnai3, Vps13d, Mov10l1, 1700123O20Rik, Entpd5, Trim37, Mllt11, Zfp689, Ankrd49, Calm2, Cox7b2, Zfp389, Zfp646,
Yy1, Nsun7, Tmem129, Rsrp1, Chct1, Kif20a, Mettl6, Prss53, Cbl, Stil, Gm10677, Cacna1d, Pibf1, Sox15, Sae1, Gm57858, Ptchd3, Cacna1h, Sprtn, Nsd3, DEAR1, Eef1g, Snora41, Evi2a, Snora81,
Psmc3ip, Cep72, Dazap2, Tex50, Tomm20l, Ddb1, Msantd4, Hnrnpa2b1, Khdrbs1, Mir19b-1, Mir301, Snord73a, Trmt112, Man1b1, Hsdl1, Actg1, Mir103-1, Cfap20, Tmem126a, Ddrgk1, Tnfrsf4, Ncoa6, Wrnip1
